Organism: Homo sapiens
Source: DGIdb

Targets (13):
- NTRK1 (neurotrophic receptor tyrosine kinase 1): NCI
- DRD1 (dopamine receptor D1): DTC
- DRD2 (dopamine receptor D2): TTD
- VWF (von Willebrand factor): NCI
- ADRA1D (adrenoceptor alpha 1D): agonist; GuideToPharmacology, PharmGKB, TdgClinicalTrial
- ADRA1A (adrenoceptor alpha 1A): agonist; GuideToPharmacology, PharmGKB, TEND, TdgClinicalTrial
- NOS1 (nitric oxide synthase 1): NCI
- HSPA4 (heat shock protein family A (Hsp70) member 4): NCI
- PIK3CG (phosphatidylinositol-4,5-bisphosphate 3-kinase catalytic subunit gamma): NCI
- FGF2 (fibroblast growth factor 2): NCI
- BAX (BCL2 associated X, apoptosis regulator): NCI
- ITGAM (integrin subunit alpha M): NCI
- ADRA1B (adrenoceptor alpha 1B): agonist; GuideToPharmacology, PharmGKB, TEND, TdgClinicalTrial

Compound: PHENYLEPHRINE
